# autosomal dominant craniodiaphyseal dysplasia

Organism: Mus musculus
Source: Alliance of Genome Resources disease annotations
Evidence codes: IEA electronic annotation

A craniodiaphyseal dysplasia that has material basis in heterozygous mutation in the SOST gene on chromosome 17q21.

Associated genes (1):
- Sost (sclerostin): implicated via orthology, IEA based on SOST (Hsa)

Identifier: DOID:0080807
Synonyms: CDD
Parent terms: is a autosomal dominant disease; is a craniodiaphyseal dysplasia
